GO term: cellular oxidant detoxification
Species: Caenorhabditis elegans
Database: Gene Ontology annotations
Description: Any process carried out at the cellular level that reduces or removes the toxicity superoxide radicals or hydrogen peroxide.
Identifier: GO:0098869
Parent terms: is a cellular detoxification
Child terms with annotated genes: removal of superoxide radicals (6)
Aspect: biological process
Evidence codes: IEA electronic annotation

Genes annotated directly: involved in, IEA (43):
bli-3 C02D5.4 C46A5.4 ctl-1 ctl-2 ctl-3 dld-1 duox-2 gpx-1 gpx-2 gpx-3 gpx-4 gpx-5 gpx-6 gpx-7 gsr-1 gst-20 gst-36 gst-44 gst-6 gstk-1 gstk-2 gsto-1 gsto-2 gsto-3
hpx-2 K10B4.1 mlt-7 prdx-3 prdx-6 pxn-1 pxn-2 R08F11.7 R53.5 selt-1.1 selt-1.2 skpo-1 skpo-2 skpo-3 T06D8.10 T07E3.3 trxr-1 trxr-2

Complexes and other annotated entities (1):
- BLI-3/DOXA-1/TSP-15 dual oxidase complex: involved in, IEA

Further genes annotated to more specific terms (6):
- prdx-2 (Peroxiredoxin prdx-2)
- sod-1 (Superoxide dismutase)
- sod-2 (Superoxide dismutase)
- sod-3 (Superoxide dismutase)
- sod-4 (Extracellular superoxide dismutase;Superoxide dismutase)
- sod-5 (Superoxide dismutase)
